Disease: spinocerebellar ataxia 19/22
Species: Homo sapiens
Database: Rat Genome Database disease ontology annotations
Description: An autosomal dominant cerebellar ataxia that is characterized by mild cerebellar ataxia, cognitive impairment, myoclonus and tremor.
Identifier: DOID:0050970
Synonyms: SCA19; SCA22; spinocerebellar ataxia 19; spinocerebellar ataxia 22; spinocerebellar ataxia type 19/22
Parent terms: is a autosomal dominant cerebellar ataxia
Evidence codes: EXP inferred from experiment; IAGP association of genotype and phenotype

Genes annotated directly (2):
- EEF2 (eukaryotic translation elongation factor 2): IAGP from ClinVar PMID:25741868
- KCND3 (potassium voltage-gated channel subfamily D member 3): EXP from CTD; IAGP from ClinVar; IAGP from OMIM; 12 more
